Organism: Homo sapiens
Source: GenCC gene-disease validity submissions

Genes (1):
- GRM6 (glutamate metabotropic receptor 6): definitive (autosomal recessive, ClinGen) PMID:7889569 PMID:15781871

Disease: GRM6-related retinopathy
Identifier: MONDO:0800397
